UDP-N-acetylglucosamine-dolichyl-phosphate N-acetylglucosaminephosphotransferase activity
Canis lupus familiaris, Gene Ontology annotations

Catalysis of the reaction: UDP-N-acetyl-D-glucosamine + dolichyl phosphate = UMP + N-acetyl-D-glucosaminyl-diphosphodolichol.

Identifier: GO:0003975
Synonyms: UDP-N-acetylglucosamine-dolichyl-phosphate N-acetylglucosamine-1-phosphate transferase activity
Parent terms: is a phosphotransferase activity, for other substituted phosphate groups
Aspect: molecular function
Evidence codes: IBA biological aspect of ancestor; IEA electronic annotation

Genes annotated directly (1):
- DPAGT1 (dolichyl-phosphate N-acetylglucosaminephosphotransferase 1): enables, IEA; IBA
